# SNU601 STOMACH

Organism: Homo sapiens
Source: Enrichr library Cancer Cell Line Encyclopedia
Set type: genes highly expressed in a cancer cell line relative to other lines
Resource: https://portals.broadinstitute.org/ccle/home

Genes (119):
- ADAM3A (ADAM metallopeptidase domain 3A (pseudogene))
- ADRA2A (adrenoceptor alpha 2A)
- ALDH16A1 (aldehyde dehydrogenase 16 family member A1)
- AP2A1 (adaptor related protein complex 2 subunit alpha 1)
- AXIN2 (axin 2)
- BCL2L15 (BCL2 like 15)
- BROX (BRO1 domain and CAAX motif containing)
- BRSK1 (BR serine/threonine kinase 1)
- C4BPB (complement component 4 binding protein beta)
- CA13 (carbonic anhydrase 13)
- CACNG8 (calcium voltage-gated channel auxiliary subunit gamma 8)
- CAPN8 (calpain 8)
- CAPN9 (calpain 9)
- CCDC9 (coiled-coil domain containing 9)
- CCK (cholecystokinin)
- CCN6 (cellular communication network factor 6)
- CES3 (carboxylesterase 3)
- CLDN18 (claudin 18)
- CLDN23 (claudin 23)
- CTSE (cathepsin E)
- CXCL17 (C-X-C motif chemokine ligand 17)
- CYP2C18 (cytochrome P450 family 2 subfamily C member 18)
- CYP2S1 (cytochrome P450 family 2 subfamily S member 1)
- DHRS2 (dehydrogenase/reductase 2)
- DMBX1 (diencephalon/mesencephalon homeobox 1)
- ENTPD2 (ectonucleoside triphosphate diphosphohydrolase 2)
- ENTREP1 (endosomal transmembrane epsin interactor 1)
- EPS8L1 (EPS8 signaling adaptor L1)
- ESAM (endothelial cell adhesion molecule)
- FA2H (fatty acid 2-hydroxylase)
- FGF20 (fibroblast growth factor 20)
- FOXA3 (forkhead box A3)
- FOXP4 (forkhead box P4)
- FUT2 (fucosyltransferase 2 (H blood group))
- GABRR1 (gamma-aminobutyric acid type A receptor subunit rho1)
- GARIN5A (golgi associated RAB2 interactor 5A)
- GATA4 (GATA binding protein 4)
- GATA5 (GATA binding protein 5)
- GDF2 (growth differentiation factor 2)
- GGT6 (gamma-glutamyltransferase 6)
- GSK3A (glycogen synthase kinase 3 alpha)
- HIP1R (huntingtin interacting protein 1 related)
- HNRNPUL1 (heterogeneous nuclear ribonucleoprotein U like 1)
- HPN (hepsin)
- HSF5 (heat shock transcription factor 5)
- HYAL1 (hyaluronidase 1)
- IFNL1 (interferon lambda 1)
- IGFL2 (IGF like family member 2)
- IL1RN (interleukin 1 receptor antagonist)
- IQGAP3 (IQ motif containing GTPase activating protein 3)
- IRF2BP1 (interferon regulatory factor 2 binding protein 1)
- KCP (kielin cysteine rich BMP regulator)
- KLK10 (kallikrein related peptidase 10)
- KLK11 (kallikrein related peptidase 11)
- KLK7 (kallikrein related peptidase 7)
- LCOR (ligand dependent nuclear receptor corepressor)
- LGALS4 (galectin 4)
- LGR5 (leucine rich repeat containing G protein-coupled receptor 5)
- LINC02905 (long independently transcribed non-coding RNA 2905)
- LMTK3 (lemur tail kinase 3)
- LOC100128893
- LOC100131434
- LOC100505540
- LOC100506286
- LOC100507221 (uncharacterized LOC100507221)
- LOC113230
- LOC255411
- LOC731779
- LRRC46 (leucine rich repeat containing 46)
- LRRC75A (leucine rich repeat containing 75A)
- LYZ (lysozyme)
- MAB21L4 (mab-21 like 4)
- MAP3K20-AS1 (MAP3K20 antisense RNA 1)
- MINK1 (misshapen like kinase 1)
- MSLN (mesothelin)
- MUC5AC (mucin 5AC, oligomeric mucus/gel-forming)
- MUCL3 (mucin like 3)
- MYH14 (myosin heavy chain 14)
- NCOR2 (nuclear receptor corepressor 2)
- NOXO1 (NADPH oxidase organizer 1)
- OASL (2'-5'-oligoadenylate synthetase like)
- ODAM (odontogenic, ameloblast associated)
- ONECUT3 (one cut homeobox 3)
- PIWIL1 (piwi like RNA-mediated gene silencing 1)
- PLAAT2 (phospholipase A and acyltransferase 2)
- PRDM16-DT (PRDM16 divergent transcript)
- PRR12 (proline rich 12)
- PSD (pleckstrin and Sec7 domain containing)
- QPCTL (glutaminyl-peptide cyclotransferase like)
- REG1A (regenerating family member 1 alpha)
- REG4 (regenerating family member 4)
- RNASE1 (ribonuclease A family member 1, pancreatic)
- SACK1E (scaffolding CK1 anchoring protein E)
- SAMD5 (sterile alpha motif domain containing 5)
- SCUBE1 (signal peptide, CUB domain and EGF like domain containing 1)
- SHISA6 (shisa family member 6)
- SLC22A23 (solute carrier family 22 member 23)
- SLC44A4 (solute carrier family 44 member 4)
- SLC6A20 (solute carrier family 6 member 20)
- SMIM11 (small integral membrane protein 11)
- SMIM24 (small integral membrane protein 24)
- SPINK1 (serine peptidase inhibitor Kazal type 1)
- SRC (SRC proto-oncogene, non-receptor tyrosine kinase)
- STK31 (serine/threonine kinase 31)
- SYT13 (synaptotagmin 13)
- TFF2 (trefoil factor 2)
- THEM6 (thioesterase superfamily member 6)
- TNS4 (tensin 4)
- TPRXL (tetrapeptide repeat homeobox like (pseudogene))
- U2AF2 (U2 small nuclear RNA auxiliary factor 2)
- UBXN11 (UBX domain protein 11)
- VSIG2 (V-set and immunoglobulin domain containing 2)
- YWHAE (tyrosine 3-monooxygenase/tryptophan 5-monooxygenase activation protein epsilon)
- ZC3H11D (zinc finger CCCH-type containing 11D)
- ZMYND15 (zinc finger MYND-type containing 15)
- ZNF132 (zinc finger protein 132)
- ZNF628 (zinc finger protein 628)
- ZNF701 (zinc finger protein 701)
- ZNF792 (zinc finger protein 792)
